Organism: Homo sapiens
Source: Probes & Drugs

Targets (7):
- CDK5 (cyclin dependent kinase 5): biochemical pActivity 5.4
- CDK1 (cyclin dependent kinase 1): biochemical pActivity 6.22
- CCNB1 (cyclin B1): biochemical pActivity 6.22
- CCNB2 (cyclin B2): biochemical pActivity 6.22; cellular pActivity 6.22
- CDK5R1 (cyclin dependent kinase 5 regulatory subunit 1): biochemical pActivity 5.4
- CCNB3 (cyclin B3): biochemical pActivity 6.22; cellular pActivity 6.22
- GSK3B (glycogen synthase kinase 3 beta): biochemical pActivity 6.92; cellular pActivity 6.92

Compound: Thieno analogue of kenpaullone
